Set: MP:0002359 abnormal spleen germinal center morphology
Species: Mus musculus
Database: Enrichr library MGI Mammalian Phenotype 2017
Set type: genes associated with a phenotype

Genes (22):
Abl1, B3gnt5, Bcl6, C3, C4a, Cyp19a1, Def6, Cr2, Diaph1, Icosl, Ltb, Mefv, Mitf, Nfatc2, Pi16, Polb, S1pr2, Spib, Tnfrsf1a, Tnip1, Tradd, Trip10
